# Osteoblast

Organism: Mus musculus
Source: miEAA, miRPathDB WikiPathways mature

microRNAs (2):
mmu-miR-29a-3p, mmu-miR-29b-1-5p
